nka
Homo sapiens, Harmonizome dataset GeneRIF Biological Term Annotations

Set type: biological term
Association: gene-biological term associations from literature-supported statements describing functions of genes
Measurement: association by literature curation

Genes (8):
- TAC1 (tachykinin precursor 1)
- ATP1B1 (ATPase Na+/K+ transporting subunit beta 1)
- PRKACA (protein kinase cAMP-activated catalytic subunit alpha)
- ATP1A2 (ATPase Na+/K+ transporting subunit alpha 2)
- PLN (phospholamban)
- FXYD1 (FXYD domain containing ion transport regulator 1)
- FXYD2 (FXYD domain containing ion transport regulator 2)
- TACR2 (tachykinin receptor 2)
